Gene list: HP_SHORTENED_SLEEP_PHASE
Species: Homo sapiens
Database: MSigDB 2026.2.Hs, Human Phenotype Ontology
Description: Shortened sleep phase. A tendency to sleep fewer hours than usual while feeling well-rested. [PMID:27743803]
Exact source: HP:0033063

Members (5):
NPSR1 OCA2 UBE3A BHLHE41 ADRB1
